RAD9 (Saccharomyces cerevisiae): relations recorded in curated interaction databases

RAD9 interacts with CCR4 (BioGRID) [PMID 29158339]; NAB2 (BioGRID) [PMID 19840948]; RAD17 (BioGRID) [PMID 14605214]; RAD52 (BioGRID) [PMID 15369670]; RAD53 (IntAct/BioGRID) [PMID 9657725, 9734355, 9755168, 10518219, 10688190, 10993733 and 18 more]; SSA1 (IntAct) [PMID 16429126]; SSA2 (IntAct) [PMID 19536198].